Organism: Sus scrofa
Source: Gene Ontology annotations
Aspect: biological process
Evidence codes: IEA electronic annotation

Genes annotated directly (2):
- IRS2 (insulin receptor substrate 2): involved in, IEA
- THBS1 (thrombospondin 1): involved in, IEA

GO term: negative regulation of long-chain fatty acid import across plasma membrane
Any process that decreases the rate, frequency or extent of plasma membrane long-chain fatty acid transport. Plasma membrane long-chain fatty acid transport is the directed movement of long-chain fatty acids across the plasma membrane.
Identifier: GO:0010748
Synonyms: negative regulation of plasma membrane long-chain fatty acid transport
Parent terms: is a regulation of long-chain fatty acid import across plasma membrane; is a negative regulation of transmembrane transport; is a negative regulation of long-chain fatty acid import into cell
Regulates: negatively regulates long-chain fatty acid import across plasma membrane
